# hypogonadism

Organism: Homo sapiens
Source: Rat Genome Database disease ontology annotations
Evidence codes: EXP inferred from experiment; IAGP association of genotype and phenotype; IEP expression pattern; ISO sequence orthology; TAS traceable author statement

A gonadal disease that is characterized by diminished functional activity of the gonads.

Genes annotated directly (77):
- GJB2 (gap junction protein beta 2): IAGP from ClinVar PMID:10204859; IAGP from ClinVar PMID:10376574
- PADI6 (peptidyl arginine deiminase 6): IAGP from ClinVar PMID:31042289
- LEP (leptin): EXP from CTD PMID:15070752 | treatment, ISO PMID:21790658
- TRIOBP (TRIO and F-actin binding protein): IAGP from ClinVar PMID:24033266
- NLRP3 (NLR family pyrin domain containing 3): IAGP from ClinVar PMID:11687797
- FBN2 (fibrillin 2): IAGP from ClinVar PMID:28492532
- NR0B1 (nuclear receptor subfamily 0 group B member 1): EXP from CTD PMID:7990958
- CYP11A1 (cytochrome P450 family 11 subfamily A member 1): ISO PMID:17880366
- SOHLH1 (spermatogenesis and oogenesis specific basic helix-loop-helix 1): IAGP from ClinVar PMID:25741868
- CUL4B (cullin 4B): IAGP from ClinVar PMID:25741868
- ALDH18A1 (aldehyde dehydrogenase 18 family member A1): IAGP from ClinVar PMID:28492532
- PHIP (PHIP subunit of CUL4-Ring ligase complex): IAGP from ClinVar PMID:25741868
- MLH1 (mutL homolog 1): IAGP from ClinVar PMID:25741868
- RIMS1 (regulating synaptic membrane exocytosis 1): IAGP from ClinVar PMID:28492532
- GNRHR (gonadotropin releasing hormone receptor): EXP from CTD PMID:15625238
- PCSK1 (proprotein convertase subtilisin/kexin type 1): TAS PMID:11874690
- PROP1 (PROP paired-like homeobox 1): IAGP PMID:15941866
- TSC2 (TSC complex subunit 2): IAGP from ClinVar PMID:25741868
- HSD3B1 (hydroxy-delta-5-steroid dehydrogenase, 3 beta- and steroid delta-isomerase 1): ISO PMID:17880366
- SETD5 (SET domain containing 5): IAGP from ClinVar PMID:25741868
- TACR3 (tachykinin receptor 3): EXP from CTD PMID:19079066
- KISS1R (KISS1 receptor): IAGP PMID:12944565
- RNU6ATAC (RNA, U6atac small nuclear): IAGP from ClinVar PMID:38484052
- SLC29A3 (solute carrier family 29 member 3): EXP from CTD PMID:20140240
- EIF2S3 (eukaryotic translation initiation factor 2 subunit gamma): IAGP from ClinVar PMID:25741868
- CYP17A1 (cytochrome P450 family 17 subfamily A member 1): EXP from CTD PMID:18645707; IAGP from ClinVar PMID:10720067
- LEPR (leptin receptor): EXP from CTD PMID:17229951
- LHB (luteinizing hormone subunit beta): EXP from CTD PMID:15602022
- STAG3 (STAG3 cohesin complex component): IAGP from ClinVar PMID:25741868
- GNRH1 (gonadotropin releasing hormone 1): EXP from CTD PMID:20063086 | treatment, ISO PMID:3097822
- FGF8 (fibroblast growth factor 8): IAGP from ClinVar PMID:25741868
- POLR3B (RNA polymerase III subunit B): IAGP from ClinVar PMID:25339210
- ADGRV1 (adhesion G protein-coupled receptor V1): IAGP from ClinVar PMID:24033266
- NDNF (neuron derived neurotrophic factor): IAGP from ClinVar PMID:25741868
- FGFR1 (fibroblast growth factor receptor 1): IAGP from ClinVar PMID:25741868
- MAP3K1 (mitogen-activated protein kinase kinase kinase 1): IAGP from ClinVar PMID:25741868
- BTD (biotinidase): IAGP from ClinVar PMID:10206677
- SPOP (speckle type BTB/POZ protein): IAGP from ClinVar PMID:25741868
- CGB3 (chorionic gonadotropin subunit beta 3): EXP from CTD PMID:8263139
- CCDC78 (coiled-coil domain containing 78): IAGP from ClinVar PMID:25741868
- LRSAM1 (leucine rich repeat and sterile alpha motif containing 1): IAGP from ClinVar PMID:25741868
- FSHB (follicle stimulating hormone subunit beta): EXP from CTD PMID:18449926
- RYR1 (ryanodine receptor 1): IAGP from ClinVar PMID:11873057
- GABRB3 (gamma-aminobutyric acid type A receptor subunit beta3): IAGP from ClinVar PMID:28492532
- POLD1 (DNA polymerase delta 1, catalytic subunit): EXP from CTD PMID:23770608; IAGP from ClinVar PMID:25741868
- NR5A1 (nuclear receptor subfamily 5 group A member 1): IAGP from ClinVar PMID:25741868
- IGHMBP2 (immunoglobulin mu DNA binding protein 2): IAGP from ClinVar PMID:28492532
- PNPLA7 (patatin like domain 7, lysophospholipase): IAGP from ClinVar PMID:31042289
- EDN1 (endothelin 1): ISO PMID:17880366
- CHD7 (chromodomain helicase DNA binding protein 7): IAGP from ClinVar PMID:17684005
- PNPLA6 (patatin like domain 6, lysophospholipase): IAGP from ClinVar PMID:25033069; IAGP from ClinVar PMID:25741868
- PRL (prolactin): EXP from CTD PMID:15829128
- IL6 (interleukin 6): IEP PMID:20221887
- CKAP2L (cytoskeleton associated protein 2L): IAGP from ClinVar PMID:25741868
- H1-4 (H1.4 linker histone, cluster member): IAGP from ClinVar PMID:23945933
- SRD5A2 (steroid 5 alpha-reductase 2): IAGP from ClinVar PMID:12699446
- ANOS1 (anosmin 1): IAGP from ClinVar PMID:25741868
- MPO (myeloperoxidase): IAGP from ClinVar PMID:15108282
- IL17RD (interleukin 17 receptor D): IAGP from ClinVar PMID:25741868
- ANK2 (ankyrin 2): IAGP from ClinVar PMID:23861362
- STAR (steroidogenic acute regulatory protein): ISO PMID:17880366
- CYP19A1 (cytochrome P450 family 19 subfamily A member 1): EXP from CTD PMID:9177373
- TAC3 (tachykinin precursor 3): EXP from CTD PMID:19079066
- APC (APC regulator of Wnt signaling pathway): IAGP from ClinVar PMID:1316610
- STK11 (serine/threonine kinase 11): IAGP from ClinVar PMID:25741868
- SNRPE (small nuclear ribonucleoprotein polypeptide E): ISO PMID:22258617
- IGSF10 (immunoglobulin superfamily member 10): IAGP from ClinVar PMID:28492532
- MCCC2 (methylcrotonyl-CoA carboxylase subunit 2): IAGP from ClinVar PMID:25741868
- POLA1 (DNA polymerase alpha 1, catalytic subunit): IAGP from ClinVar PMID:25741868
- SCN4A (sodium voltage-gated channel alpha subunit 4): IAGP from ClinVar PMID:1310898
- DICER1 (dicer 1, ribonuclease III): IAGP from ClinVar PMID:25741868
- MCM9 (minichromosome maintenance 9 homologous recombination repair factor): IAGP from ClinVar PMID:25741868
- MT-CO1 (mitochondrially encoded cytochrome c oxidase I): IAGP from ClinVar PMID:15647368
- ARSL (arylsulfatase L): IAGP from ClinVar PMID:17576681
- PRKG1 (protein kinase cGMP-dependent 1): ISO PMID:20463352
- HSD3B2 (hydroxy-delta-5-steroid dehydrogenase, 3 beta- and steroid delta-isomerase 2): ISO PMID:17880366
- NOD2 (nucleotide binding oligomerization domain containing 2): IAGP from ClinVar PMID:11385576

Genes annotated directly: IAGP from ClinVar (5):
ASH1L MT-ND1 PRMT7 TALDO1 UTRN

Further genes annotated to more specific terms (122):
- RSPO1 (R-spondin 1)
- TANC2 (tetratricopeptide repeat, ankyrin repeat and coiled-coil containing 2)
- KLB (klotho beta)
- MRPS22 (mitochondrial ribosomal protein S22)
- NHLH2 (nescient helix-loop-helix 2)
- HROB (homologous recombination factor with OB-fold)
- IGFBP3 (insulin like growth factor binding protein 3)
- HUWE1 (HECT, UBA and WWE domain containing E3 ubiquitin protein ligase 1)
- TCF12 (transcription factor 12)
- AKR1C4 (aldo-keto reductase family 1 member C4)
- NRXN1 (neurexin 1)
- POGZ (pogo transposable element derived with ZNF domain)
- KISS1 (KiSS-1 metastasis suppressor)
- SNCB (synuclein beta)
- CHEK2 (checkpoint kinase 2)
- PLEKHG5 (pleckstrin homology and RhoGEF domain containing G5)
- GPN2 (GPN-loop GTPase 2)
- SRY (sex determining region Y)
- CPE (carboxypeptidase E)
- AXL (AXL receptor tyrosine kinase)
- HS6ST1 (heparan sulfate 6-O-sulfotransferase 1)
- TUBB3 (tubulin beta 3 class III)
- EMX2 (empty spiracles homeobox 2)
- LGR4 (leucine rich repeat containing G protein-coupled receptor 4)
- LMNA (lamin A/C)
- HSD17B4 (hydroxysteroid 17-beta dehydrogenase 4)
- CBX2 (chromobox 2)
- FGF17 (fibroblast growth factor 17)
- MT-TE (mitochondrially encoded tRNA glutamic acid)
- TSPYL1 (TSPY like 1)
- SOX11 (SRY-box transcription factor 11)
- PTEN (phosphatase and tensin homolog)
- BBIP1 (BBSome interacting protein 1)
- RAB3GAP2 (RAB3 GTPase activating non-catalytic protein subunit 2)
- ELMOD3 (ELMO domain containing 3)
- ATRX (ATRX chromatin remodeler)
- RAB3GAP1 (RAB3 GTPase activating protein catalytic subunit 1)
- SOS1 (SOS Ras/Rac guanine nucleotide exchange factor 1)
- SPIDR (scaffold protein involved in DNA repair)
- SOX10 (SRY-box transcription factor 10)
- TGFBR2 (transforming growth factor beta receptor 2)
- ALK (ALK receptor tyrosine kinase)
- AR (androgen receptor)
- HARS2 (histidyl-tRNA synthetase 2, mitochondrial)
- ARHGAP35 (Rho GTPase activating protein 35)
- GATA4 (GATA binding protein 4)
- RAB18 (RAB18, member RAS oncogene family)
- PROKR2 (prokineticin receptor 2)
- TWNK (twinkle mtDNA helicase)
- FEZF1 (FEZ family zinc finger 1)
- DCAF17 (DDB1 and CUL4 associated factor 17)
- ZSWIM7 (zinc finger SWIM-type containing 7)
- GH1 (growth hormone 1)
- BNC1 (basonuclin zinc finger protein 1)
- STAT1 (signal transducer and activator of transcription 1)
- TBC1D20 (TBC1 domain family member 20)
- WDR11 (WD repeat domain 11)
- KCNA1 (potassium voltage-gated channel subfamily A member 1)
- PHF6 (PHD finger protein 6)
- CCDC141 (coiled-coil domain containing 141)
- ESR2 (estrogen receptor 2)
- FANCL (FA complementation group L)
- WNT4 (Wnt family member 4)
- NSMF (NMDA receptor synaptonuclear signaling and neuronal migration factor)
- DPYD (dihydropyrimidine dehydrogenase)
- NUP107 (nucleoporin 107)
- CAT (catalase)
- SEMA3F (semaphorin 3F)
- PLXNA3 (plexin A3)
- OTUD4 (OTU deubiquitinase 4)
- SRA1 (steroid receptor RNA activator 1)
- SPRY4 (sprouty RTK signaling antagonist 4)
- DMRT2 (doublesex and mab-3 related transcription factor 2)
- DHH (desert hedgehog signaling molecule)
- CLPP (caseinolytic mitochondrial matrix peptidase proteolytic subunit)
- PROK2 (prokineticin 2)
- IGF1 (insulin like growth factor 1)
- ERAL1 (Era like 12S mitochondrial rRNA chaperone 1)
- DHX37 (DEAH-box helicase 37)
- OCRL (OCRL inositol polyphosphate-5-phosphatase)
- FMR1 (fragile X messenger ribonucleoprotein 1)
- MAN2C1 (mannosidase alpha class 2C member 1)
- SIN3A (SIN3 transcription regulator family member A)
- POLR3A (RNA polymerase III subunit A)
- MRPL49 (mitochondrial ribosomal protein L49)
- DAP3 (death associated protein 3)
- LARS2 (leucyl-tRNA synthetase 2, mitochondrial)
- FOXA2 (forkhead box A2)
- DMRT1 (doublesex and mab-3 related transcription factor 1)
- SEMA3A (semaphorin 3A)
- NR2F2 (nuclear receptor subfamily 2 group F member 2)
- TYMP (thymidine phosphorylase)
- SLC35A2 (solute carrier family 35 member A2)
- POU6F2 (POU class 6 homeobox 2)
- ZFPM2 (zinc finger protein, FOG family member 2)
- TP53 (tumor protein p53)
- WT1 (WT1 transcription factor)
- ZFPM2-AS1 (ZFPM2 antisense RNA 1)
- FBN1 (fibrillin 1)
- AKR1C2 (aldo-keto reductase family 1 member C2)
- ERCC6 (ERCC excision repair 6, chromatin remodeling factor)
- BMP15 (bone morphogenetic protein 15)
- DUSP6 (dual specificity phosphatase 6)
- IGSF1 (immunoglobulin superfamily member 1)
- FLRT3 (fibronectin leucine rich transmembrane protein 3)
- RNF216 (ring finger protein 216)
- PPP2R3C (protein phosphatase 2 regulatory subunit B''gamma)
- SEMA3E (semaphorin 3E)
- VDR (vitamin D receptor)
- ARHGAP5 (Rho GTPase activating protein 5)
- GLI2 (GLI family zinc finger 2)
- NOS2 (nitric oxide synthase 2)
- FSHR (follicle stimulating hormone receptor)
- OTX2 (orthodenticle homeobox 2)
- PSMC3IP (PSMC3 interacting protein)
- SOX9 (SRY-box transcription factor 9)
- PTCH1 (patched 1)
- TAFAZZIN (tafazzin, phospholipid-lysophospholipid transacylase)
- NLGN3 (neuroligin 3)
- SOD1 (superoxide dismutase 1)
- SCN2A (sodium voltage-gated channel alpha subunit 2)
- SOD2 (superoxide dismutase 2)

Identifier: DOID:1924
Synonyms: hypergonadotropic hypogonadism
Parent terms: is a gonadal disease
Child terms with annotated genes: Borjeson-Forssman-Lehmann syndrome (1); Warburg micro syndrome (4); hypomyelinating leukodystrophy 7 (6); MEHMO syndrome (1); syndromic X-linked intellectual disability Cabezas type (1); X-linked intellectual disability-hypotonic facies syndrome-1 (2); hypogonadotropic hypogonadism (55); Boucher-Neuhauser syndrome (2); De Sanctis-Cacchione syndrome (1); Woodhouse-Sakati syndrome (1); gonadal dysgenesis (67); Klinefelter syndrome (31); eunuchism (7); Hypogonadism and Testicular Atrophy (6); Sexual Infantilism (1); Martsolf Syndrome (8)
